Ubiquinone and other terpenoid-quinone biosynthesis
Drosophila melanogaster, FlyEnrichr library KEGG 2019

Set type: genes taking part in a curated pathway

Genes (9):
Coq2, Coq3, Coq5, Coq6, Coq7, GC, Hpd, Tat, Vkor
